# steroid hormone receptor signaling pathway

Organism: Drosophila melanogaster
Source: Gene Ontology annotations
Aspect: biological process
Evidence codes: IBA biological aspect of ancestor

The series of molecular signals mediated by a steroid hormone binding to a receptor.

Genes annotated directly (1):
- Hydr2 (alpha/beta hydrolase2): involved in, IBA

Further genes annotated to more specific terms (10):
CG15605, CG5515, dsf, EcR, ERR, Hnf4, Oatp74D, Set2, TP53INP, usp

Identifier: GO:0043401
Synonyms: steroid hormone mediated signalling; steroid hormone-mediated signaling pathway
Parent terms: is a hormone-mediated signaling pathway; part of cellular response to steroid hormone stimulus
Child terms with annotated genes: nuclear receptor-mediated steroid hormone signaling pathway (10)
